SW900
Homo sapiens, Harmonizome dataset COSMIC Cell Line Gene CNV Profiles

Set type: cell line
Association: gene-cell line associations by copy number variation of gene across cell lines
Measurement: copy number variation by microarray

High copy number (398):
B4GALT7, FAM193B, MIR4281, FAF2, DRD1, MIR378E, MSX2, RNF44, COL23A1, C5orf47, LOC643201, SNCB, NOP16, ZFP2, ZNF454, THOC3, TMED9, SFXN1, CDHR2, CLK4, N4BP3, NSG2, LOC285593, ARL10, BOD1,
HRH2, NHP2, DDX41, FAM153A, FAM153B, PDLIM7, LOC100507387, GMCL2, CLTB, RMND5B, SPDL1, GRM6, KIAA1191, EIF4E1B, DBN1, ZNF879, MIR4634, LOC202181, FLJ16171, DOK3, GPRIN1, CPLX2, TSPAN17, SIMC1, ZNF354A,
HNRNPAB, AACSP1, HIGD2A, ZNF354B, ZNF354C, CPEB4, INSYN2B, BNIP1, NPM1, GRK6, FGF18, MGAT4B, FAM153CP, STC2, LCP2, MXD3, EFCAB9, SPATA31J1, CANX, ERGIC1, GABRP, PROP1, RUFY1, NEURL1B, ADAMTS2,
LOC100268168, RGS14, PRR7-AS1, LOC728554, LTC4S, UNC5A, SLC34A1, CBY3, PRELID1, CREBRF, HNRNPH1, KCNMB1, MRNIP, RPL26L1, DOCK2, PRR7, SNORA74B, RAB24, KCNIP1, HK3, MAML1, ATP6V0E1, NKX2-5, C5orf58, UBTD2,
SQSTM1, LMAN2, SH3PXD2B, TBC1D9B, MIR3912, F12, MIR1229, LOC284933, PFN3, FOXI1, ZFP62, FLT4, MGAT1, GFPT2, TRIM41, MIR4535, OR2V1, SCGB3A1, BTNL8, RNF130, OR2Y1, MAPK9, MIR340, OR2V2, TRIM7,
RACK1, MIR4638, BTNL9, HEIH, DUSP1, RASGEF1C, CNOT6, SNORD96A, LINC00847, MIR3667HG, TRIM52, SNORD95, ALG12, BRD1, CRELD2, ZBED4, LOC90834, CACNA1C-IT3, CACNA1C-AS4, LINC00942, MIR3649, FBXL14, WNT5B, CACNA1C, LINC00940,
ADIPOR2, DCP1B, LRTM2, CACNA2D4, PLEKHG4B, LRRC14B, CCDC127, PDCD6, AHRR, IRX4, IRX2, EXOC3-AS1, NKD2, MIR4635, SLC12A7, IRX2-DT, LOC100506688, SDHA, MIR4457, CLPTM1L, SLC9A3, MIR4277, LOC100996325, MIR4456, EXOC3,
SLC6A19, SLC9A3-OT1, TPPP, CEP72, MRPL36, NDUFS6, TRIP13, LPCAT1, SLC6A3, LOC728613, SDHAP3, SLC6A18, TERT, ZDHHC11, DROSHA, TARS1, C5orf22, RXFP3, TTC33, PRKAA1, SNORD72, LOC100506548, SUB1, LOC340113, MARCHF11,
ZNF622, NPR3, RPL37, CARD6, RETREG1, PTGER4, MYO10, SLC45A2, C1QTNF3, MROH2B, C7, AMACR, PLCXD3, EGFLAM, WDR70, MIR3650, CPLANE1, GDNF, DNAH5, EGFLAM-AS4, EGFLAM-AS2, OTULINL, ANKH, FYB1, LOC100130744,
RICTOR, SPEF2, C9, C6, IL7R, MIR4637, LIFR, NUP155, SLC1A3, GDNF-AS1, DAB2, LOC100506639, NIPBL, CAPSL, HMGCS1, RIMOC1, LOC153684, CCL28, ZBTB35, LOC100132356, GHR, TRIO, OXCT1, LOC648987, FBXO4,
LOC646719, ANXA2R, OSMR, SKP2, CCDC152, MRPS30, TMEM267, MIR580, UGT3A1, PAIP1, LMBRD2, C5orf34, RANBP3L, UGT3A2, FBXL7, SELENOP, DNAJC21, RAI14, FGF10, AGXT2, BRIX1, RAD1, PRLR, TTC23L, HCN1,
NNT, BTNL3, CPEB2, NKX3-2, UIMC1, FBXL5, STK10, FBXW11, C1QTNF7, BOD1L1, NSD1, ZBED11, ZNF346, ZNF518B, CC2D2A, FGFR4, MIR5091, RANBP17, CLNK, TLX3, LOC100133331, RAB28, MIR572, HS3ST1, LOC100132062,
TAFA5, PCDH7, CELF4, MIR4318, DSC2, DSC3, DSC1, PRMT8, NSFP1, LRRC37A, LRRC37A2, NSF, ARL17A, SLCO1C1, AEBP2, LOC100506393, PDE3A, PLEKHA5, ERC1, SLCO1B3, SNORA63, FGD4, SLCO1B1, SLCO1B7, H3-5,
RESF1, RNU6-78P, SLCO1A2, SYT10, AMN1, ETFBKMT, PKP2, DNM1L, DENND5B-AS1, TSPAN11, YARS2, BICD1, DDX11-AS1, DDX11, DENND5B, LINC00941, OVOS2P, FLJ13224, TMTC1, KCNJ8, SINHCAF, SNORA75, CAPRIN2, IPO8, OVCH1,
FAR2, ERGIC2, OVCH1-AS1, ST8SIA1, ABCC9, CMAS, MANSC4, REP15, MRPS35, CCDC91, KLHL42, ETNK1, C2CD5, PTHLH, PPFIBP1, SMCO2, TM7SF3, BMAL2, C12orf71, FGFR1OP2, MED21, BHLHE41, STK38L, INTS13, MIR920,
RASSF8-AS1, RASSF8, MIR4302, SSPN, ITPR2, BRD9, LINC00477, SOX5, MIR4279, MTMR12, ZFR, BCAT1, LINC02909, ADAMTS12, IRAG2, PDZD2, DNAI7, ETFRF1, GOLPH3, KRAS, LSP1P3, CDH6, CDH9

Low copy number (19):
- LOC339166 (uncharacterized LOC339166)
- WSCD1 (WSC domain sialate O sulfotransferase 1)
- OMG (oligodendrocyte myelin glycoprotein)
- EVI2B (ecotropic viral integration site 2B)
- EVI2A (ecotropic viral integration site 2A)
- NF1 (neurofibromin 1)
- MYO18B (myosin XVIIIB)
- GRK3 (G protein-coupled receptor kinase 3)
- MIR193A (microRNA 193a)
- MIR4725 (microRNA 4725)
- MIR365B (microRNA 365b)
- MIR4724 (microRNA 4724)
- SEZ6L (seizure related 6 homolog like)
- CRYBB2P1 (crystallin beta B2 pseudogene 1)
- RAB11FIP4 (RAB11 family interacting protein 4)
- SPECC1 (sperm antigen with calponin homology and coiled-coil domains 1)
- LOC391322 (D-dopachrome tautomerase-like)
- GSTTP2 (glutathione S-transferase theta pseudogene 2)
- GSTT1 (glutathione S-transferase theta 1)
